Gene group: Protein phosphatase 2 phosphatase activators (PTPA)
Species: Drosophila melanogaster
Database: FlyBase gene groups
Identifier: FBgg0000949
Parent terms: subgroup of Peptidyl-propyl cis-trans isomerases (PPI)

Members (3):
- CG2104 (uncharacterized protein)
- CG8509 (uncharacterized protein)
- Ptpa (Phosphotyrosyl phosphatase activator)
